Gene list: RYK
Species: Homo sapiens
Database: Enrichr library BioPlex 2017
Set type: proteins that physically interact with the named protein or belong to its complex
Resource: http://bioplex.hms.harvard.edu/

Genes (10):
SIGLECL1, RAET1E, NCR3LG1, TNFSF8, CDH5, MILR1, CEACAM21, SLC39A5, MICA, PVR
